Organism: Escherichia coli K-12 MG1655
Source: iModulonDB, dataset precise278
Method: independent component analysis of an RNA expression compendium
Expression variance explained: 0.03%

Member genes:
- cra (b0080): DNA-binding transcriptional dual regulator Cra [Transcription]
- adhE (b1241): aldehyde-alcohol dehydrogenase [Energy production and conversion]
- ppsA (b1702): phosphoenolpyruvate synthetase [Carbohydrate transport and metabolism]
- yeaD (b1780): putative aldose 1-epimerase YeaD [Carbohydrate transport and metabolism]
- psuG (b2165): pseudouridine-5'-phosphate glycosidase [Secondary metabolites biosynthesis, transport, and catabolism]
- psuK (b2166): putative pseudouridine kinase [Carbohydrate transport and metabolism]
- fruA (b2167): fructose-specific PTS multiphosphoryl transfer protein FruA [Carbohydrate transport and metabolism]
- fruK (b2168): 1-phosphofructokinase [Nucleotide transport and metabolism]
- fruB (b2169): fructose-specific PTS multiphosphoryl transfer protein FruB [Carbohydrate transport and metabolism]
- fbaA (b2925): fructose-bisphosphate aldolase class II [Nucleotide transport and metabolism]
- pgk (b2926): phosphoglycerate kinase [Nucleotide transport and metabolism]
- epd (b2927): D-erythrose-4-phosphate dehydrogenase [Coenzyme transport and metabolism]
- nirB (b3365): nitrite reductase catalytic subunit NirB [Energy production and conversion]
- gpmM (b3612): 2,3-bisphosphoglycerate-independent phosphoglycerate mutase [Nucleotide transport and metabolism]
- fbp (b4232): fructose-1,6-bisphosphatase 1 [Carbohydrate transport and metabolism]

iModulon: Cra iModulon
Regulator: Cra
Function: Central carbon metabolism
Category: Carbon Source Utilization
Overlap with the known regulon: precision 80%, recall 9%
